# Unc_7 iModulon

Organism: Mycobacterium tuberculosis H37Rv
Source: iModulonDB, dataset modulome
Method: independent component analysis of an RNA expression compendium
Expression variance explained: 0.25%

Member genes:
- Rv0074: hypothetical protein [Secondary metabolites biosynthesis, transport, and catabolism]
- udgA (Rv0322): UDP-glucose 6-dehydrogenase UdgA [Cell wall/membrane/envelope biogenesis]
- mgtA (Rv0557): GDP-mannose-dependent alpha-mannosyltransferase [Cell wall/membrane/envelope biogenesis]
- rocA (Rv1187): pyrroline-5-carboxylate dehydrogenase RocA [Energy production and conversion]
- Rv1188: proline dehydrogenase [Amino acid transport and metabolism]
- sigI (Rv1189): ECF RNA polymerase sigma factor SigI [Transcription]
- PPE25 (Rv1787): PPE family protein PPE25 [Cell motility]
- Rv2478c: hypothetical protein [Replication, recombination and repair]
- Rv3026c: hypothetical protein [Lipid transport and metabolism]
- Rv3027c: GCN5-like N-acetyltransferase [Function unknown]
- Rv3134c: universal stress protein [Signal transduction mechanisms]
- Rv3327: transposase fusion protein [Replication, recombination and repair]
- spoU (Rv3366): tRNA/rRNA methylase SpoU [Translation, ribosomal structure and biogenesis]
- Rv3727: oxidoreductase [Secondary metabolites biosynthesis, transport, and catabolism]
- Rv3750c: excisionase [Transcription]

Function: Uncharacterized iModulon 7
Category: Uncharacterized
Overlap with the known regulon: precision 0%, recall 0%
